Organism: Sus scrofa
Source: Gene Ontology annotations
Aspect: molecular function
Evidence codes: IBA biological aspect of ancestor; IEA electronic annotation

Genes annotated directly (4):
- UCP2 (uncoupling protein 2): enables, IBA
- SLC25A4 (solute carrier family 25 member 4): enables, IEA
- SLC25A5 (solute carrier family 25 member 5): enables, IEA
- UCP3 (uncoupling protein 3): enables, IEA

GO term: oxidative phosphorylation uncoupler activity
Enables the transfer of protons from mitochondrial intermembrane space into mitochondrial matrix, dissipating the proton gradient across the mitochondrial inner membrane established by the electron transport chain during the oxidative phosphorylation (proton leak). Proton leak uncouples the processes of electron transport/proton generation and ATP synthesis.
Identifier: GO:0017077
Parent terms: is a transmembrane transporter activity
